Organism: Homo sapiens
Source: Harmonizome dataset TargetScan Predicted Conserved microRNA Targets
Set type: microRNA
Association: target gene-microRNA associations predicted using conserved miRNA seed sequences
Measurement: association by computational motif search

Genes (107):
- ZNRF3 (zinc and ring finger 3)
- NLK (nemo like kinase)
- CATSPER2 (cation channel sperm associated 2)
- H1-4 (H1.4 linker histone, cluster member)
- BRINP3 (BMP/retinoic acid inducible neural specific 3)
- TENM3 (teneurin transmembrane protein 3)
- CCR10 (C-C motif chemokine receptor 10)
- SYNJ2BP (synaptojanin 2 binding protein)
- HECW2 (HECT, C2 and WW domain containing E3 ubiquitin protein ligase 2)
- GPSM1 (G protein signaling modulator 1)
- SCN9A (sodium voltage-gated channel alpha subunit 9)
- COL1A1 (collagen type I alpha 1 chain)
- STXBP5L (syntaxin binding protein 5L)
- GADD45B (growth arrest and DNA damage inducible beta)
- BACE1 (beta-secretase 1)
- ETF1 (eukaryotic translation termination factor 1)
- NAP1L2 (nucleosome assembly protein 1 like 2)
- EPB41L1 (erythrocyte membrane protein band 4.1 like 1)
- OTUD4 (OTU deubiquitinase 4)
- KAT6A (lysine acetyltransferase 6A)
- NUBPL (NUBP iron-sulfur cluster assembly factor, mitochondrial)
- TM2D2 (TM2 domain containing 2)
- NOL4L (nucleolar protein 4 like)
- ZFHX4 (zinc finger homeobox 4)
- TNKS (tankyrase)
- CREBL2 (cAMP responsive element binding protein like 2)
- LSM12 (LSM12 homolog)
- ZNF423 (zinc finger protein 423)
- SLC6A8 (solute carrier family 6 member 8)
- PEBP1 (phosphatidylethanolamine binding protein 1)
- KCNJ13 (potassium inwardly rectifying channel subfamily J member 13)
- DSEL (dermatan sulfate epimerase like)
- CDIN1 (CDAN1 interacting nuclease 1)
- PPP1R11 (protein phosphatase 1 regulatory inhibitor subunit 11)
- ERC1 (ELKS/RAB6-interacting/CAST family member 1)
- MKRN2 (makorin ring finger protein 2)
- PRRG1 (proline rich and Gla domain 1)
- CBX1 (chromobox 1)
- CHTF8 (chromosome transmission fidelity factor 8)
- ZNF518A (zinc finger protein 518A)
- NOVA1 (NOVA alternative splicing regulator 1)
- SF3B1 (splicing factor 3b subunit 1)
- LZTS2 (leucine zipper tumor suppressor 2)
- CYRIA (CYFIP related Rac1 interactor A)
- GLTP (glycolipid transfer protein)
- PDE1B (phosphodiesterase 1B)
- KHDRBS2 (KH RNA binding domain containing, signal transduction associated 2)
- RAB1A (RAB1A, member RAS oncogene family)
- H3C2 (H3 clustered histone 2)
- AP2M1 (adaptor related protein complex 2 subunit mu 1)
- RFFL (ring finger and FYVE like domain containing E3 ubiquitin protein ligase)
- CAMK2N2 (calcium/calmodulin dependent protein kinase II inhibitor 2)
- PNOC (prepronociceptin)
- ASB11 (ankyrin repeat and SOCS box containing 11)
- MTF1 (metal regulatory transcription factor 1)
- CTIF (cap binding complex dependent translation initiation factor)
- H2BC1 (H2B clustered histone 1)
- FNDC5 (fibronectin type III domain containing 5)
- HYDIN (HYDIN axonemal central pair apparatus protein)
- FREM2 (FRAS1 related extracellular matrix 2)
- LEPR (leptin receptor)
- ILF3 (interleukin enhancer binding factor 3)
- UNC5C (unc-5 netrin receptor C)
- CEMIP2 (cell migration inducing hyaluronidase 2)
- SRSF6 (serine and arginine rich splicing factor 6)
- RAD18 (RAD18 E3 ubiquitin protein ligase)
- REPS2 (RALBP1 associated Eps domain containing 2)
- KLK13 (kallikrein related peptidase 13)
- AZI2 (5-azacytidine induced 2)
- DENND5B (DENN domain containing 5B)
- GRIA4 (glutamate ionotropic receptor AMPA type subunit 4)
- TOX4 (TOX high mobility group box family member 4)
- UBFD1 (ubiquitin family domain containing 1)
- SMG6 (SMG6 nonsense mediated mRNA decay factor)
- CPSF2 (cleavage and polyadenylation specific factor 2)
- NCS1 (neuronal calcium sensor 1)
- FLRT2 (fibronectin leucine rich transmembrane protein 2)
- GGCX (gamma-glutamyl carboxylase)
- CHST11 (carbohydrate sulfotransferase 11)
- RIMS3 (regulating synaptic membrane exocytosis 3)
- NRARP (NOTCH regulated ankyrin repeat protein)
- SLC11A1 (solute carrier family 11 member 1)
- RASAL2 (RAS protein activator like 2)
- EFR3B (EFR3 homolog B)
- TRMT9B (tRNA methyltransferase 9B (putative))
- CADPS2 (calcium dependent secretion activator 2)
- PPP1R17 (protein phosphatase 1 regulatory subunit 17)
- IRAG1 (inositol 1,4,5-triphosphate receptor associated 1)
- TPM3 (tropomyosin 3)
- DLGAP3 (DLG associated protein 3)
- PEG3 (paternally expressed 3)
- RNF44 (ring finger protein 44)
- PXMP4 (peroxisomal membrane protein 4)
- RNF8 (ring finger protein 8)
- NSL1 (NSL1 component of MIS12 kinetochore complex)
- RUNX2 (RUNX family transcription factor 2)
- JMY (junction mediating and regulatory protein, p53 cofactor)
- ATXN7L1 (ataxin 7 like 1)
- SLC6A17 (solute carrier family 6 member 17)
- PTPRT (protein tyrosine phosphatase receptor type T)
- GATC (glutamyl-tRNA amidotransferase subunit C)
- DCC (DCC netrin 1 receptor)
- TNRC6C (trinucleotide repeat containing adaptor 6C)
- TMEM135 (transmembrane protein 135)
- COX15 (cytochrome c oxidase assembly factor COX15)
- SH3PXD2A (SH3 and PX domains 2A)
- SPATS2L (spermatogenesis associated serine rich 2 like)

Set: hsa-miR-3940-5p
Link: http://www.targetscan.org/cgi-bin/targetscan/vert_70/targetscan.cgi?mirg=hsa-miR-3940-5p
